KCNRG (Homo sapiens): relations recorded in curated interaction databases

KCNRG interacts with AP5B1 (BioGRID/HPRD) [PMID 16189514]; ARHGDIA (IntAct) [PMID 21900206]; B2M (IntAct) [PMID 20064372]; CCNK (IntAct/BioGRID) [PMID 16189514]; DGCR6L (IntAct/BioGRID/HPRD) [PMID 16189514]; FOSL1 (BioGRID) [PMID 33961781]; FXR2 (IntAct/BioGRID/HPRD) [PMID 16189514]; KCNA1 (BioGRID) [PMID 19968958]; KCNA4 (BioGRID) [PMID 19968958]; RFPL4A (IntAct/BioGRID) [PMID 32296183]; ROBO2 (IntAct) [PMID 21900206]; WARS2 (HPRD) [PMID 16189514].